GO term: exocytosis
Species: Dictyostelium discoideum
Database: Gene Ontology annotations
Description: A process of secretion by a cell that results in the release of intracellular molecules (e.g. hormones, matrix proteins) contained within a membrane-bounded vesicle. Exocytosis can occur either by full fusion, when the vesicle collapses into the plasma membrane, or by a kiss-and-run mechanism that involves the formation of a transient contact, a pore, between a granule (for example of chromaffin cells) and the plasma membrane. The latter process most of the time leads to only partial secretion of the granule content. Exocytosis begins with steps that prepare vesicles for fusion with the membrane (tethering and docking) and ends when molecules are secreted from the cell.
Identifier: GO:0006887
Synonyms: vesicle exocytosis
Parent terms: is a vesicle-mediated transport; is a secretion by cell
Child terms with annotated genes: regulated exocytosis (12); exocytic process (2)
Aspect: biological process
Evidence codes: IBA biological aspect of ancestor; IDA direct assay; IEA electronic annotation; IEP expression pattern; IGI genetic interaction; IMP mutant phenotype

Genes annotated directly (34):
- mgp2 (Cdc15/Fes/CIP4 domain-containing protein): acts upstream of or within, IGI with mgp1 PMID:18334553
- DDB_G0275889 (hypothetical protein): involved in, IMP PMID:39059394
- vmp1 (TMEM49 family protein): acts upstream of or within, IMP PMID:18550798
- racH (Rho GTPase): acts upstream of or within, IMP PMID:17004322
- exoc8 (exocyst complex subunit 8): involved in, IEA
- DDB_G0283369 (regulator of chromosome condensation domain-containing protein): involved in, IMP PMID:39059394
- vacB (prohibitin domain-containing protein): acts upstream of or within, IMP PMID:9394012
- DDB_G0279649 (Arf GTPase activating protein): acts upstream of or within, IMP PMID:25189617
- DDB_G0283355 (hypothetical protein): acts upstream of or within, IMP PMID:23369714
- arcB (actin related protein 2/3 complex, 34 kDa subunit): acts upstream of or within, IEP PMID:21190565
- arpC (actin related protein 3): acts upstream of or within, IEP PMID:21190565
- DDB_G0279509 (hypothetical protein): involved in, IMP PMID:39059394
- lvsB (BEACH domain-containing protein): acts upstream of or within, IMP PMID:17606989
- gxcB (RhoGEF domain-containing protein): acts upstream of or within, IMP PMID:16781009
- scrA (hypothetical protein): acts upstream of or within, IMP PMID:11683394
- proB (profilin II): acts upstream of or within, IGI with proA PMID:11683394
- DDB_G0288569 (hypothetical protein): acts upstream of or within, IMP PMID:23369714; IMP PMID:30061306
- DDB_G0292878 (hypothetical protein): involved in, IMP PMID:21606208; IBA
- arcD (actin related protein 2/3 complex, 20 kDa subunit): acts upstream of or within, IEP PMID:21190565
- rtoA (hypothetical protein): acts upstream of or within, IMP PMID:10747962
- arcA (actin related protein 2/3 complex, 41 kDa subunit): acts upstream of or within, IEP PMID:21190565
- DDB_G0291161 (hypothetical protein): acts upstream of or within, IMP PMID:28424231
- ctsD (cathepsin D): involved in, IDA (part of autophagy; part of cytoskeleton; part of cellular response to starvation) PMID:38272448
- arcC (actin related protein 2/3 complex, 21 kDa subunit): acts upstream of or within, IEP PMID:21190565
- cln5 (hypothetical protein): involved in, IDA (part of autophagy; part of cytoskeleton; part of cellular response to starvation) PMID:38272448
- DDB_G0273951 (RING zinc finger-containing protein): involved in, IMP PMID:39059394
- proA (profilin I): acts upstream of or within, IGI with proB PMID:11683394
- arcE (actin related protein 2/3 complex, 16 kDa subunit): acts upstream of or within, IEP PMID:21190565
- DDB_G0282861 (hypothetical protein): acts upstream of or within, IMP PMID:39753197
- DDB_G0272600 (RING zinc finger-containing protein): involved in, IMP PMID:39059394
- mgp1 (Cdc15/Fes/CIP4 domain-containing protein): acts upstream of or within, IGI with mgp2 PMID:18334553
- arpB (actin related protein 2): acts upstream of or within, IEP PMID:21190565
- myoB (class I myosin): acts upstream of or within, IEP PMID:21190565
- DDB_G0267948 (hypothetical protein): acts upstream of or within, IMP PMID:23369714 | involved in, IBA

Genes annotated directly: involved in, IBA (13):
- DDB_G0282977 (hypothetical protein)
- DDB_G0289909 (hypothetical protein)
- exoc5 (exocyst complex subunit 5)
- exoc6 (exocyst complex subunit 6)
- rab11A (Rab GTPase)
- rab8A (Rab GTPase)
- rab8B (Rab GTPase)
- rabV (Rab GTPase)
- rabX (Rab GTPase)
- rabZ (Rab GTPase)
- spiA (spore coat protein)
- syn1A (t-SNARE family protein)
- syn1B (t-SNARE family protein)

Genes annotated directly: involved in, IEA; IBA (5):
exoc3, exoc4, exoc1, exoc2, exoc7

Further genes annotated to more specific terms (8):
- sec1 (Sec1-like family protein)
- vwkA (Alpha kinase family protein)
- phgA (RabGAP/TBC domain-containing protein)
- cpnA (copine A)
- Dd5P4 (RhoGAP domain-containing protein)
- DDB_G0272999 (polycystin-2-like protein)
- DDB_G0274805 (SH3 domain-containing protein)
- p2xA (P2X receptor)
